Lymphocyte, Endometrium
Homo sapiens, CellMarker 2.0

Cell Ontology: CL:0000542
Papers: Single cell transcriptional signatures of the human placenta in term and preterm parturition. eLife 2019 (PMID 31829938)
Tissue: Endometrium
Condition: normal

Marker genes (1):
- LYVE1 (lymphatic vessel endothelial hyaluronan receptor 1): experiment (PMID 31829938)
